Set: axon extension (GO:0048675)
Species: Drosophila melanogaster
Database: FlyEnrichr library GO Biological Process 2018
Set type: genes annotated to a Gene Ontology biological process

Genes (35):
Abi Ank2 bsk CadN CadN2 Cdc42 CG13531 DAAM DCTN1-p150 dnc Dscam1 dsh Frl fz fz2 heca hep Lar Liprin-alpha Mbs mle Nrg Ptpmeg Rab5 Rac1
RhoGAP100F rut SCAR Sh spri Strip tai trio Wnt2 Wnt5
